# Transmembrane transport: lipid

Organism: Caenorhabditis elegans
Source: WormCat

Genes (15):
lpr-7 lpr-5 lpr-2 lpr-3 nstp-10 chup-1 Y54F10AR.1 hmit-1.2 spin-2 rfth-1 lpr-4 hmit-1.1 lpr-1 lpr-6 hmit-1.3
